abnormal pancreas development
Mus musculus (genes given as human orthologs), Harmonizome dataset MPO Gene-Phenotype Associations

anomaly in the formation of the organ that secretes pancreatic juice into the duodenum and secretes glucagon and insulin into the bloodstream (Mammalian Phenotype Ontology, MP_0003934)

Link: http://www.informatics.jax.org/searches/Phat.cgi?id=MP:0003934
Set type: phenotype
Association: gene-phenotype associations from phenotyping studies of knockout mice
Measurement: association by various assays depending on phenotype

Genes (23):
CACNA1D, DLL1, FGFR2, GDF11, HES1, HHIP, ILDR2, INSM1, ISL1, MAFB, MNX1, NKX2-2, NKX3-2, ONECUT1, PAX6, PCSK2, PDX1, PTF1A, SEC23B, SEL1L, SPEN, STARD13, TLE3
